Gene set: positive regulation of glial cell differentiation
Species: Homo sapiens
Database: Harmonizome dataset GO Biological Process Annotations 2015
Description: Any process that activates or increases the frequency, rate or extent of glia cell differentiation. (Gene Ontology, GO_0045687)
Link: http://amigo.geneontology.org/amigo/term/GO:0045687
Set type: biological process

Genes (28):
- ASPA (aspartoacylase)
- BIN1 (bridging integrator 1)
- BMP2 (bone morphogenetic protein 2)
- CLCF1 (cardiotrophin like cytokine factor 1)
- CXCR4 (C-X-C motif chemokine receptor 4)
- DICER1 (dicer 1, ribonuclease III)
- GSX2 (GS homeobox 2)
- HDAC2 (histone deacetylase 2)
- HES1 (hes family bHLH transcription factor 1)
- ID2 (inhibitor of DNA binding 2)
- IL6ST (interleukin 6 cytokine family signal transducer)
- LIF (LIF interleukin 6 family cytokine)
- NKX2-2 (NK2 homeobox 2)
- NKX6-1 (NK6 homeobox 1)
- NKX6-2 (NK6 homeobox 2)
- NOTCH1 (notch receptor 1)
- NTF3 (neurotrophin 3)
- OLIG2 (oligodendrocyte transcription factor 2)
- PPARG (peroxisome proliferator activated receptor gamma)
- PRPF19 (pre-mRNA processing factor 19)
- RELA (RELA proto-oncogene, NF-kB subunit)
- RNF112 (ring finger protein 112)
- SERPINE2 (serpin family E member 2)
- SHH (sonic hedgehog signaling molecule)
- TENM4 (teneurin transmembrane protein 4)
- TLR2 (toll like receptor 2)
- TP73 (tumor protein p73)
- ZNF488 (zinc finger protein 488)
